site of polarized growth
Xenopus tropicalis, Gene Ontology annotations

Any part of a cell where non-isotropic growth takes place.

Identifier: GO:0030427
Parent terms: is a cellular anatomical structure
Child terms with annotated genes: growth cone (35); growing cell tip (1)
Aspect: cellular component
Evidence codes: IBA biological aspect of ancestor

Genes annotated directly: is active in, IBA (8):
LOC101734770 dbnl hcls1 cttn cotl1 fry dbn1 fryl

Further genes annotated to more specific terms (35):
abitram cdk5 cdk5r1 cdk5r2 cobl cyth1 dpysl2 dpysl3 elavl4 eps8 exoc3 exoc4 exoc8 fkbp15 flrt3 fmr1 fscn1 gap43 kif21a kif21b l1cam lamp5 LOC100498128 LOC108645698 mapk8ip3
myo10.2 myo9a palld pi4k2a ptprd shtn1 stmn2 tenm2 zfyve27 zpr1
